CTD Gene-Disease Associations
Organism: Homo sapiens
Source: Harmonizome
Disease-gene interactions from manually curated literature

FGFR1OP2, JAK2, BCR, FGFR1, ZMYM2 (Myeloproliferative Disorders)
PARK12 (Parkinson Disease 12)
SGCD (Cardiomyopathy, Dilated, 1l)
SLC52A3 (Bulbar Palsy, Progressive)
MDD2 (Major Depressive Disorder 2)
AANAT (Sleep Disorders, Circadian Rhythm)
PVNH5 (Heterotopia, Periventricular, Associated With Chromosome 5q Deletion)
PRL, BDNF, VEGFA, NR3C1 (Puerperal Disorders)
OAT (Gyrate Atrophy; OMIM mapping by NeuroDevNet. [LS]. (Human Disease Ontology, DOID_1415))
TFAP2A, EYA1, SIX5 (Branchio-Oto-Renal Syndrome; OMIM mapping confirmed by DO. [SN]. (Human Disease Ontology, DOID_14702))
COL6A1, COL6A2, COL6A3 (Scleroatonic muscular dystrophy)
CLDN1 (Ichthyosis, Leukocyte Vacuoles, Alopecia, And Sclerosing Cholangitis)
FBN1 (Stiff Skin Syndrome)
DES (MYOPATHY, MYOFIBRILLAR, 1)
TGFBI (Corneal dystrophy of Bowman layer, type 1)
MAFD3 (Major Affective Disorder 3)
FECD7 (Corneal Dystrophy, Fuchs Endothelial, 7)
CTSC (Aggressive Periodontitis; A periodontitis that is characterized by rapid attachment loss and bone destruction in the presence of little local factors such as dental plaque and dental calculus resulting in inflammation and a loss of periodontium. (Human Disease Ontology, DOID_1474))
ABCB1, CDKN2A (Translocation, Genetic)
HWE2 (EPILEPSY, HOT WATER, 2)
PLEC (MUSCULAR DYSTROPHY, LIMB-GIRDLE, TYPE 2Q)
PLIN4 (Vacuolar Neuromyopathy)
AHR, SGO1, PPARG (Chronobiology Disorders)
ZEB1 (Corneal Dystrophy, Fuchs Endothelial, 6)
GBA1 (Gaucher Disease, Type Iiic)
SPOAN (Spastic Paraplegia, Optic Atrophy, and Neuropathy)
DES (Cardiomyopathy, Dilated, 1i)
TGFBI (Corneal Dystrophy, Lattice Type IIIA)
SLC29A3 (Histiocytosis, Sinus)
SOX3 (Panhypopituitarism X-linked)
